Relations of Homo sapiens SLC2A1 in MSigDB transcription factor motif sets, through Pathway Commons

SLC2A1 has its expression controlled by HIF1A [PMID 9436976, 14645546, 15280364, 17442736, 30448556]; MAZ; SP1.